microRNA set: ZNF605
Species: Homo sapiens
Database: miEAA, miRTarBase mature

microRNAs (1):
hsa-miR-335-5p
